Organism: Mus musculus
Source: Enrichr library ESCAPE
Set type: gene sets from embryonic stem cell studies: binding targets, perturbation responses, interactions and screen hits
Resource: http://www.maayanlab.net/ESCAPE/

Genes (129):
- Abcf2 (ATP-binding cassette, sub-family F member 2)
- Ahdc1 (AT hook, DNA binding motif, containing 1)
- Arid5b (AT-rich interaction domain 5B)
- Atxn2l (ataxin 2-like)
- Bysl (bystin-like)
- Capza1 (capping actin protein of muscle Z-line subunit alpha 1)
- Capza2 (capping actin protein of muscle Z-line subunit alpha 2)
- Capzb (capping actin protein of muscle Z-line subunit beta)
- Cbx1 (chromobox 1)
- Cdc73 (cell division cycle 73, Paf1/RNA polymerase II complex component)
- Chd4 (chromodomain helicase DNA binding protein 4)
- Csnk2a1 (casein kinase 2, alpha 1 polypeptide)
- Ddx27 (DEAD box helicase 27)
- Dido1 (death inducer-obliterator 1)
- Dnaja1 (DnaJ heat shock protein family (Hsp40) member A1)
- Dnmt3a (DNA methyltransferase 3A)
- Dnmt3b (DNA methyltransferase 3B)
- Dnmt3l (DNA methyltransferase 3-like)
- Dnttip1 (deoxynucleotidyltransferase, terminal, interacting protein 1)
- Dnttip2 (deoxynucleotidyltransferase, terminal, interacting protein 2)
- Dpy30 (dpy-30, histone methyltransferase complex regulatory subunit)
- Eed (embryonic ectoderm development)
- Eif6 (eukaryotic translation initiation factor 6)
- Fbxo30 (F-box protein 30)
- Fxr1 (FMR1 autosomal homolog 1)
- G3bp2 (G3BP stress granule assembly factor 2)
- Gapdh (glyceraldehyde-3-phosphate dehydrogenase)
- Gdf3 (growth differentiation factor 3)
- Gnl3 (guanine nucleotide binding protein nucleolar 3)
- Gnl3l (guanine nucleotide binding protein nucleolar 3 like)
- Gtpbp4 (GTP binding protein 4)
- Hdac1 (histone deacetylase 1)
- Hells (helicase, lymphoid specific)
- Hspa4 (heat shock protein family A (Hsp70) member 4)
- Hspb1 (heat shock protein family B (small) member 1)
- Hspd1 (heat shock protein 1 (chaperonin))
- Igf2bp1 (insulin-like growth factor 2 mRNA binding protein 1)
- Rif1 (replication timing regulatory factor 1)
- Kat7 (K(lysine) acetyltransferase 7)
- Kpnb1 (karyopherin subunit beta 1)
- L1td1 (LINE-1 type transposase domain containing 1)
- Las1l (LAS1-like (S. cerevisiae))
- Mbd3 (methyl-CpG binding domain protein 3)
- Mcm3 (minichromosome maintenance complex component 3)
- Mdn1 (midasin AAA ATPase 1)
- Mov10 (Mov10 RISC complex RNA helicase)
- Msh2 (mutS homolog 2)
- Msh6 (mutS homolog 6)
- Mta2 (metastasis-associated gene family, member 2)
- Myo1e (myosin IE)
- Nacc1 (nucleus accumbens associated 1, BEN and BTB (POZ) domain containing)
- Nanog (Nanog homeobox)
- Nip7 (NIP7, nucleolar pre-rRNA processing protein)
- Nol6 (nucleolar protein family 6 (RNA-associated))
- Nono (non-POU-domain-containing, octamer binding protein)
- Nop14 (NOP14 nucleolar protein)
- Nr0b1 (nuclear receptor subfamily 0, group B, member 1)
- Nsun2 (NOL1/NOP2/Sun domain family member 2)
- Nufip2 (nuclear FMR1 interacting protein 2)
- Nvl (nuclear VCP-like)
- Orc1 (origin recognition complex, subunit 1)
- Pabpc1 (poly(A) binding protein, cytoplasmic 1)
- Parp1 (poly (ADP-ribose) polymerase family, member 1)
- Pdhb (pyruvate dehydrogenase (lipoamide) beta)
- Pelp1 (proline, glutamic acid and leucine rich protein 1)
- Pfkp (phosphofructokinase, platelet)
- Phc1 (polyhomeotic 1)
- Pml (promyelocytic leukemia)
- Pogz (pogo transposable element with ZNF domain)
- Polr2h (polymerase (RNA) II (DNA directed) polypeptide H)
- Ppan (peter pan homolog)
- Prmt5 (protein arginine N-methyltransferase 5)
- Psg22 (pregnancy-specific beta-1-glycoprotein 22)
- Psip1 (PC4 and SFRS1 interacting protein 1)
- Psmc1 (protease (prosome, macropain) 26S subunit, ATPase 1)
- Psmc4 (proteasome (prosome, macropain) 26S subunit, ATPase, 4)
- Psmd1 (proteasome (prosome, macropain) 26S subunit, non-ATPase, 1)
- Psmd11 (proteasome (prosome, macropain) 26S subunit, non-ATPase, 11)
- Psmd12 (proteasome (prosome, macropain) 26S subunit, non-ATPase, 12)
- Psmd2 (proteasome (prosome, macropain) 26S subunit, non-ATPase, 2)
- Psmd6 (proteasome (prosome, macropain) 26S subunit, non-ATPase, 6)
- Psmd7 (proteasome (prosome, macropain) 26S subunit, non-ATPase, 7)
- Ran (RAN, member RAS oncogene family)
- Rbbp4 (retinoblastoma binding protein 4, chromatin remodeling factor)
- Rbm14 (RNA binding motif protein 14)
- Rbmxl2 (RNA binding motif protein, X-linked-like 2)
- Rcc2 (regulator of chromosome condensation 2)
- Rfc2 (replication factor C (activator 1) 2)
- Rfc4 (replication factor C (activator 1) 4)
- Rfc5 (replication factor C (activator 1) 5)
- Rnf2 (ring finger protein 2)
- Rps27 (ribosomal protein S27)
- Rps29 (ribosomal protein S29)
- Rps3 (ribosomal protein S3)
- Rps4l (ribosomal protein S4-like)
- Rtcb (RNA 2',3'-cyclic phosphate and 5'-OH ligase)
- Ruvbl1 (RuvB-like AAA ATPase 1)
- Ruvbl2 (RuvB-like AAA ATPase 2)
- Sall4 (spalt like transcription factor 4)
- Tdh (L-threonine dehydrogenase)
- Senp3 (SUMO/sentrin specific peptidase 3)
- Slc25a13 (solute carrier family 25 (mitochondrial carrier, adenine nucleotide translocator), member 13)
- Smarca5 (SNF2 related chromatin remodeling ATPase 5)
- Sox2 (SRY (sex determining region Y)-box 2)
- Ssrp1 (structure specific recognition protein 1)
- Stag1 (STAG1 cohesin complex component)
- Supt16 (SPT16, facilitates chromatin remodeling subunit)
- Tbx3 (T-box 3)
- Tex10 (testis expressed gene 10)
- Thoc5 (THO complex 5)
- Top2a (topoisomerase (DNA) II alpha)
- Trerf1 (transcriptional regulating factor 1)
- Trim27 (tripartite motif-containing 27)
- Trim28 (tripartite motif-containing 28)
- Trip12 (thyroid hormone receptor interactor 12)
- Tsr1 (TSR1 20S rRNA accumulation)
- Tuba1a (tubulin, alpha 1A)
- Tuba4a (tubulin, alpha 4A)
- Tubb2b (tubulin, beta 2B class IIB)
- Tubb4b (tubulin, beta 4B class IVB)
- Tufm (Tu translation elongation factor, mitochondrial)
- Uhrf1 (ubiquitin-like, containing PHD and RING finger domains, 1)
- Virma (vir like m6A methyltransferase associated)
- Wapl (WAPL cohesin release factor)
- Wdr18 (WD repeat domain 18)
- Xpo4 (exportin 4)
- Zfp281 (zinc finger protein 281)
- Zfp345 (zinc finger protein 345)
- Zscan10 (zinc finger and SCAN domain containing 10)

Gene list: Protein NANOG-21589869
Study: PMID:21589869
